Norovirus GI/Hu/JP/2007/GI.P3_GI.3/Shimizu/KK2866 VP1 (gene: VP1)
Homo sapiens, Enrichr library Virus-Host PPI P-HIPSTer 2020

Set type: human proteins that interact, or are predicted to interact, with a virus or viral protein
Resource: http://phipster.org/

Genes (12):
HSPA5, TRIB3, YWHAQ, APP, YWHAZ, YWHAB, SFN, YWHAH, YWHAE, STAT1, FN1, YWHAG
